Plet1
Mus musculus, miEAA, miRTarBase mature

microRNAs (8):
- mmu-miR-129-5p
- mmu-miR-384-3p
- mmu-miR-466f-3p
- mmu-miR-466q
- mmu-miR-467f
- mmu-miR-669c-3p
- mmu-miR-694
- mmu-miR-7013-3p
